NCIH1355
Homo sapiens, Harmonizome dataset CCLE Cell Line Gene CNV Profiles

Set type: cell line
Association: gene-cell line associations by copy number variation of gene across cell lines
Measurement: copy number variation by microarray

High copy number (1250):
GXYLT1, POC1A, ALAS1, TWF2, TLR9, DNAJB14, ADH7, MTTP, DAPP1, LAMTOR3, TRMT10A, C4orf17, YAF2, ZCRB1, LRRK2, PDZRN4, NALF2, ADH1C, ADH5, PPM1M, MIR3684, EIF4E, METAP1, ADH1B, ADH1A,
PCNAP1, ADH6, BRAP, PHETA1, SH2B3, PPHLN1, PRICKLE1, TESC, EDA2R, PJA1, FBXO21, AGAP7P, RASGEF1B, MMRN1, ADH4, LOC100507053, TSPAN5, MIR548G, RPL6, OAS1, CCDC63, OAS3, RPH3A, OAS2, PPP1CC,
HVCN1, MYL2, VHRT, ATXN2, ZC3H12B, LAS1L, FRMD8P1, HEPH, YIPF6, STARD8, EFNB1, LHX5, SDSL, SDS, PLBD2, CFAP73, SLC8B1, DDX54, RITA1, DRC10, TPCN1, MAPKAPK5-AS1, ADAM1A, ALDH2, TBX5,
TBX5-AS1, ERP29, TMEM116, CUX2, ANAPC7, TCTN1, AR, AMER1, ASB12, VSIG4, RASAL1, NAA25, DTX1, TRAFD1, RBM19, KCNH3, MCRS1, FAM186B, PRPF40B, LOC100335030, BCDIN3D-AS1, BCDIN3D, NCKAP5L, TBX3, ATP2A2,
RAD9B, ARPC3, PPTC7, GPN3, VPS29, FAM216A, EDA, MIR223, ZC4H2, MTMR8, CNTN1, OPHN1, HECTD4, LOC283332, FAIM2, GLIPR1L1, GLIPR1L2, PCDH7, SCN8A, FIGNL2, ANKRD33, TAMALIN, ACVRL1, ATG101, ACVR1B,
NR4A1, TMBIM6, TUBA1C, TUBA1A, SPATS2, TUBA1B, DNAJC22, TROAP, C1QL4, KRT80, LINC02874, CAPS2, LARP4, MAPKAPK5, PEBP1, RFC5, WSB2, VSIG10, ACAD10, TMEM233, MUCL1, OR6C75, OR6C3, SUDS3, PDZD2,
KCNC2, SMARCD1, ASIC1, CERS5, COX14, GPD1, AQP2, AQP6, AQP5, RACGAP1, LMBR1L, DHH, LINC00592, RHEBL1, KMT2D, CACNB3, PRPH, ATXN7L3B, LOC286083, MIR1293, LIMA1, FAM186A, MIR4472-2, TMPRSS12, ATF1,
DIP2B, PDE4D, GLYCAM1, DCD, LACRT, GOLPH3, PTPN11, OR6C1, NOS1, MTREX, MIR5687, RNF138P1, PRKAB1, PLPP1, HSPB8, LINC00934, LOC100507377, OR6C65, OR6C76, OR6C2, OR6C70, OR6C68, MSN, MIR4498, RAB35,
MIR620, LETMD1, HIGD1C, SLC11A2, ERICH1, DHX29, KRT73, KRT86, KRT81, LOC389906, KRT7, MIR1178, CIT, FKBP11, RND1, DRC2, PRKAG1, WNT1, WNT10B, DDX23, DDN, ARF3, KRT2, MIR4701, ADCY6,
SPMIP11, FMNL3, BICDL1, RACGAP1P1, DBX2, KSR2, MAP1LC3B2, LINC00173, OR2AP1, TMT1B, OR10P1, TMT1A, VCX3A, PPP1R1A, PDE1B, TDRP, TESPA1, NEUROD4, OR9K2, OR6C74, OR6C6, OR6C4, OR10A7, ARSL, MIR596,
CALCOCO1, ATP5MC2, MED13L, CELA1, GALNT6, DAZAP2, BIN2, POU6F1, SMAGP, CSRNP2, TFCP2, GTSF1, KBTBD11, CLN8, SLC4A8, HNRNPA1, NFE2, LINC02381, CBX5, MIR3198-2, SMUG1, KRT72, KRT74, KRT71, KRT82,
KRT75, KRT79, KRT78, KRT3, KRT1, KRT4, KRT77, KRT76, NELL2, SRRM4, FBXO25, SPRING1, RNFT2, HRK, DNAJC14, TMEM198B, MMP19, ORMDL2, SARNP, GDF11, CD63, RDH5, MIR4770, NCKAP1L, NLGN4X,
ODF4, HOXC9, HOXC8, HOXC6, MIR196A2, LOC100240735, HOXC13-AS, HOTAIR, LOC100240734, HOXC11, HOXC10, HOXC13, HOXC12, ZNF596, ESPL1, SLC61A1, MYG1, PFDN5, KRT18, KRT8, ARSD, ARSH, RPLP0, GCN1, TNS2,
ATF7, LOC100652999, TFG, ADGRG7, MIR148B, GPR84, KRT6B, KRT6A, KRT5, KRT84, IGFBP6, ZNF740, CCNT1, SNORA2B, SNORA2C, KANSL2, SNORA2A, MIR1291, MIR615, FLJ12825, HOXC5, HOXC4, PXN-AS1, PXN, SLC39A5,
TAOK3, HELB, IRAK3, AAAS, RARG, SP7, NPFF, LOC283335, ARSF, PRKX, LINC01546, MXRA5, CSAD, SIX3, SIX2, COPZ1, ZNF385A, KRT83, KRT6C, SOAT2, LALBA, OR8S1, PA2G4, ZC3H10, RPL41,
RPS26, RAB5B, IKZF4, PMEL, CDK2, SUOX, DGKA, PYM1, ITGB7, COX6A1, MAP9, NPY2R, PLA2G1B, MSI1, SIRT4, AGBL1-AS1, ITGA7, BLOC1S1, BLOC1S1-RDH5, ESYT1, MYL6, MYL6B, SMARCC2, ANP32D, LYLDT1,
CNPY2, OR2T2, EIF4B, TRIAP1, DLGAP2, GYG2, TJP2, ITGA5, TDO2, ASIC5, GUCY1B1, HMGB2, HAND2, HAND2-AS1, SAP30, SCRG1, FAT1, HPGD, MIR4276, ADAM29, LINC00290, NABP2, LRIG3, UFSP2, LRP2BP,
ANKRD37, PDLIM3, CFAP96, CCDC110, ZFC3H1, THAP2, FAABTP, TRHDE-AS1, LLPH, TMBIM4, IL23A, PAN2, APOF, STAT2, TIMELESS, MIP, SPRYD4, TBC1D15, MRS2P2, RAB21, GATC, SRSF9, TARBP2, AMHR2, PRR13,
MAP3K12, PCBP2, NRAV, DYNLL1, CEP44, FBXO8, COQ5, SP1, RBMS2, CCDC60, COQ10A, CS, GLS2, GALNT7, TPH2, LINC00052, FGG, FGA, FGB, LRAT, RBM46, DCHS2, ZNF641, H1-7, SLED1,
ACSL1, MIR3945, LOC731424, GLRA3, MIR9-3HG, LINC00928, RHCG, MIR9-3, ANKRD52, LOC100506122, CCSER1, RNF41, STOX2, TLR3, SPOCK3, ATP5F1B, BAZ2A, SNORD59B, SNORD59A, DYRK2, PLRG1, SFRP2, RDH16, SDR9C7, RNF175,
TLR2, PEX11A, PLIN1, MESP1, MESP2, WDR93, AADAT, MIR5094, ANPEP, ARPIN, ARPIN-AP3S2, AP3S2, ANXA2P1, RPL23AP53, MND1, TICRR, MSRB3, FHDC1, SV2B, VPS33B, HDDC3, MAN2A2, FES, FURIN, UNC45A,
RCCD1, DMP1, PRC1-AS1, PRC1, DSPP, CCDC184, OR10AD1, TLL1, LINC01093, HELT, MRPS11, MRPL46, MGC45800, RLBP1, SPATA4, SPCS3, ABHD2, FANCI, POLG, HSP90AA6P, TRIM2, GASK1B, NEK1, TMEM131L, LGR5,
SORBS2, PTGES3, NACA, HSD17B6, BLM, CASP3, LOC728175, CENPU, KRT85, TRAPPC11, RWDD4, DET1, AEN, MIR1179, MIR3529, MIR7-2, ISG20, CLDN22, CLDN24, LOC389247, ING2, CDKN2AIP, SPRYD3, IFNG, STAT6,
ALG10B, IL22, MFGE8, ACAN, HAPLN3, CISD2, UBE2D3, HPF1, CLCN3, MIR5705, IBSP, PALLD, KIF7, WWC2-AS2, CIBAR1P2, MTNR1A, FNIP2, GUCY1A1, ASB8, PFKM, FAM218A, TRIM61, SH3RF1, TMEM192, TRIM60,
MIR1305, ASB5, WDR17, TMEM144, AGA, C4orf36, CBR4, CFAP97, DDIT4L, SLC25A4, PCED1B-AS1, PCED1B, NTRK3-AS1, LOC340017, SMARCAD1, EMCN, TIGD4, SMIM31, MIR3140, TMEM154, FLJ38576, NEIL3, SNX25, PRIM1, RPSAP52,
IL26, MYOM2, MFAP3L, LOC100506085, C4orf46, ETFDH, GK3, MSMO1, MIR578, F11, CTSO, CAND1, ZBTB39, ACKR5, TAC3, MYO1A, SPMIP2, SHMT2, COXFA4L2, IRF2, MIR3688-1, MIR3688-2, NAB2, R3HDM2, STAC3,
PDHA2, TRHDE, LOC100506746, DCTD, HPGDS, ARHGEF10, H2AZ1, LOC256880, HSD17B13, RAPGEF2, CRTC3, SLC9B1, SLC9B2, NFKB1, BDH2, SAXO6, TENM3, PDE8A, MIR4698, GATB, NUDT7, SPARCL1, HSD17B11, NUDT9, F11-AS1,
ENPP6, PPID, FGF2, ADAMTS18, NTRK3, APELA, PRSS48, KLKB1, CYP4V2, VEGFC, ANXA10, PRDM5, PLAC8, COPS4, MIR4453HG, MIR4453, LOC339975, DDX60L, IL21, CETN4P, BBS12, IL2, AGBL1, HMGA2, ADAD1,
BLTP1, FAM174B, GABARAPL3, ATOH1, IDH2, KLHL8, MIR1228, NXPH4, NGRN, HSP90AB3P, NEMP1, TRIML2, LRP1, ZFP42, TRIML1, SNORA70G, RAP1B, TKTL2, NPY5R, NPY1R, TMA16, CENPE, KLHL25, MIR1276, SLC38A4,
ZNF710, ANP32CP, MIR1973, FHIP1A, STPG2, LETR1, LINC00924, SMIM43, ANXA5, PP12613, TSPAN8, CCNA2, EXOSC9, BBS7, NUDT6, COQ2, HPSE, UGT8, MIR577, GPAT3, SLCO3A1, TRPC3, NDST4, C15orf32, ST8SIA2,
LINC00930, RAP1GDS1, GDPGP1, CIB1, SEMA4B, TTLL13, LINC01216, GRIP1, DDX60, PTPN13, RGMA, PPP3CA-DT, GRIA2, CCDC144CP, TACR3, ASMT, AKAP17A, THAP9-AS1, SEC31A, LINC00938, RXFP1, ZNF774, UGT2A3, ABCG2, SCD5,
MIR575, LINC00575, LIN54, PKD2, FAM47C, CROCCP3, SPP1, SH3D19, SNORD73A, LOC100507250, WWC2, THAP9, LOC100507217, CDRT15L2, ANKRD50, PLEKHA8P1, MANBA, LINC00923, SENP1, TMEM106C, GLRB, PDLIM5, AMIGO2, SLC2A13, SLC10A6,
GIMD1, AIMP1, CD99P1, LINC00102, CD99, CLEC3A, KLHL2, GTPBP6, PLCXD1, MIR3175, MAD2L1, HELQ, MRPS18C, ABRAXAS1, SLC39A8, ENOPH1, HNRNPDL, BMP3, HNRNPD, PRKG2, PPP3CA, FAM149A, NDNF, MEPE, TMEM150C,
FBXW7, HERC5, HERC6, PYURF, PIGY, PPM1K, XG, MYOZ2, NAF1, CPE, DYNLT3, XK, CYBB, SLC38A1, GSTCD, CXXC4, ARHGEF38-IT1, LINC01281, DUSP21, MAGEB16, TMEM47, LINC01088, SCAF11, RPS3A, PPA2,
FAM47A, TWF1, IRAK4, PUS7L, ARHGEF38, ASB9P1, FGF5, COL2A1, TET2, IQGAP1, SLC38A2, LINC00685, ZBED1, DHRSX, NKX6-1, TBCK, VAT1L, DKK2, CPSF6, MIR1279, LYZ, YEATS4, NEUROG2, MIR302D, MIR302A,
MIR302B, MIR302C, MIR367, ZGRF1, LARP7, ARID2, AFF1, PTPRB, TRAM1L1, MIR1243, RPAP3, SLC48A1, ENDOU, ADAMTS20, TNIP3, PTPRR, IL3RA, CSF2RA, MIR3690, CRLF2, ASMTL-AS1, SLC25A6, INTS12, RAPGEF3, HDAC7,
ARLN, USP53, FABP2, HSP90AA4P, GPM6A, KCNMB4, FRG1, NPNT, OTC, SRPX, CFAP47, FAM47B, HSPA4L, PLK4, SPECC1, NUP107, ARRDC4, UGT2B7, SLC25A31, DEFB109A, ANO6, VDR, CHD2, TMEM11, C4orf33,
PPP2R3B, TIFA, AP1AR, NATD1, ALPK1, PAPSS1, MARCHF1, AKAP10, FAM13A-AS1, CDS1, LINC01061, GPRIN3, ARSJ, MIR4451, NAA11, GK2, TIGD2, DIPK2B, ASMTL, P2RY8, TMEM117, HERC3, NAP1L5, PRDM8, SEC24B-AS1,
SGMS2, USP22, LINC00989, MAOB, NDP, FUNDC1, GPR82, GPR34, RPGR, H2AP, BMPR1B, METTL14, KRT16P3, PCDH10, PITX2, INTU, SHOX, SPRY1, ALDH3A1, ARHGAP9, DHRS7B, FAT4, MIR2054, CCDC144NL, LINC01091,
PDGFC, PAQR3, GNRHR, UBA6-DT, STAP1, WDFY3-AS2, FAM13A, SELENOS, LOC100507472, SNRPA1, NR2F2, MIR1469, PDE5A, ENPEP, PCAT4, CENPC, SYNPO2, SEC24D, ARHGEF35, BEST3, LRRC10, CCT2, MIR3913-2, MIR3913-1, FRS2,
CNOT2, MIR4714, LEF1-AS1, MAOA, PPP1R2C, NYX, LOC100132831, MID1IP1, CYP2U1, HADH, INHBC, CEP170P1, TMPRSS11D, SLC35E3, ANXA3, SPATA8, LARP1B, FAM169BP, UNC5C, ALDH1A3, SLC47A2, ALDH3A2, FAM241A, ULK2, NPY4R,
KCNJ12, KCNJ18, DDIT3, MARS1, LOC645513, NOAZFP, MCTP2, UBA6, WDFY3, HNRNPA1P33, LOC649352, MAP2K3, BANK1, TBC1D9, LRRK1, DUX4L7, PGRMC2, ELOVL6, NDST3, LINC01094, SYNM, SEC24B, PCDH18, SLC7A11, RAB3IP,
SNHG8, SNORA24, LRRC28, TTC23, LANCL3, TM2D3, UGT2B4, ABHD18, MFSD8, EFHC2, DDX3X, USP9X, BCOR, MPC1L, CASK, MED14, ATP6AP2, CXorf38, INHBE, GLI1, LYSMD4, OSTC, KRABD4, ETNPPL, LINC00616,
RPL34, ANK2, LINS1, PABPC4L, TMPRSS11A, ASB7, FTLP10, TMPRSS11B, TMPRSS11BNL, UGT2B11, TMPRSS11GP, MBD6, CFAP299, UNC5D, ATP23, RNF150, UCP1, PGPEP1L, DNM1P46, CAMK2D, CHSY1, MEF2A, NPHS2, BMP2K, RAB3C,
RPL34-DT, CFI, TDRD5, PLA2G12A, CASP6, MCUB, LINC00499, PRSS12, FRG2, IGF1R, EPN2-AS1, EPN2-IT1, LEF1, PRRG1, CHST7, CROCCP2, OR4F15, ZNF674-AS1, OR4F6, SLC47A1, TARS3, DCTN2, LOC100506844, DUX4L4, EGF,
ELMOD2, ANTXR2, NOCT, SNCA-AS1, PCSK6, KDM6A, SNCA, GAR1, RRH, LRIT3, MAGED1, KRTAP9-2, COL25A1, IL15, RRP1, LOC284837, CSTB, FRAS1, PDXK, RNF112, B9D1, MIR1180, MFAP4, MAPK7, LINC01545,
SLC38A5, FTSJ1, UXT, UXT-AS1, CXXC1P1, RP2, SLC9A7, EPHA5-AS1, ERBB3, ZNF674, SLC7A11-AS1, SPATA41, MDM2, CPM, NUDT11, MRPL1, NR0B1, SCOC-AS1, SCOC, CLGN, PORCN, KCND1, OTUD5, PRAF2, TFE3,
CCDC120, GRIPAP1, SYP, GPKOW, WDR45, PLP2, PRICKLE3, EPN2, TOR3A, FAM20B, SOWAHB, GSPT2, XAGE5, CCNI, PRIMPOL, ADAMTS17, MIR548F5, SEPTIN11, CFP, TIMP1, ELK1, MIR4769, ARAF, FBXW8, NUDT10,
BMP15, CERS3, LINC00842, EPHA5, CXCL13, POU4F2, CNOT6L, MAGEB2, MAGEB3, MAGEB1, MAGEB4, PQBP1, TIMM17B, ERAS, PIM2, SLC35A2, PCSK1N, EBP, WDR13, GLOD5, TBC1D25, WAS, RBM3, SUV39H1, DGKK,
GAGE12C, GAGE1, GAGE5, GAGE4, GAGE6, GAGE13, GAGE8, PAGE1, FOXP3, PPP1R3F, GAGE7, GAGE12H, GAGE12I, GAGE12J, GAGE12B, GAGE12D, GAGE12E, GAGE12F, GAGE12G, GAGE2D, GAGE2E, GAGE2A, GAGE2B, GAGE2C, MAGIX

Low copy number (1202):
TPTE2, NAV2, PSPC1, LRTM3, CSRP3, ZMYM2, MRPL4, GJA3, ICAM1, EDNRB, MPHOSPH8, LOC100506474, ZMYM5, GJB2, GJB6, ICAM5, ICAM4, CALCB, CALCA, COPB1, CYP2R1, PDE3B, PTH, BTBD10, PSMA1,
PDGFB, CSTPP1, SNORD67, MIR5582, LRP4-AS1, LINC00421, CRYL1, IL1RAPL2, XKR3, EXD3, ANKRD20A9P, ARFIP1, C11orf58, PIK3C2A, OR7E14P, ADM, MTRNR2L8, MIR4485, ABCC4, SAAL1, MRGPRX3, SAA3P, SPTY2D1, TSG101, MISFA,
LDHAL6A, TMEM86A, UEVLD, IGSF22, SAA1, LOC494141, LDHA, SAA2-SAA4, SAA4, SAA2, RASSF10, KCNC1, TPH1, USH1C, MYOD1, RPS13, LIN7C, BBOX1, CCDC34, BDNF-AS, ZNF408, CKAP5, ARFGAP2, DDB2, PACSIN3,
SNAP91, BDNF, RNU6-52P, FIBIN, SLC5A12, RRAS2, NAV2-AS5, SWAP70, LOC440028, LINC00598, ASCL3, C11orf16, IPO7, SCUBE2, KRT8P41, NRIP3, AKIP1, MIR5691, TMEM9B, ZNF143, LOC644656, WEE1, SNORA23, SNORA3A, RPL27A,
SNORA3B, TRIM66, MIR4486, MIR4694, LOC100126784, DBX1, COL4A1, SBF2-AS1, PARVA, NUCB2, NCR3LG1, LYVE1, RNF141, ZBED5, SNORD97, EIF4G2, ZBED5-AS1, RIC3, MRGPRX2, ARHGAP1, CHRM4, DGKZ, MIR4688, MDK, CREB3L1,
MIR3160-1, MIR3160-2, ATG13, MIR610, KIF18A, LDHC, MRGPRX4, LINC00958, FANCF, CCDC179, GAS2, LRP4, NLRP10, OR10A6, HTATIP2, PRMT3, OR5P3, CYB5R2, GTF2H1, ANO5, UBE2Q2P16, F2, ANKRD26P3, TUBA3C, LINC00442,
SHISA2, RNU6-16P, SLC6A11, GPR63, MIR676, MIR105-2, MIR105-1, MIR767, HARBI1, MIR4299, MECP2, CSNK2A3, CTR9, KRTAP5-AS1, KRTAP5-4, KRTAP5-1, KRTAP5-2, DUSP8, KRTAP5-5, ZDHHC13, OR10A2, OR10A4, OR2D2, OR2D3, RBMXL2,
ZNF214, NLRP14, HPS5, BMAL1, SVIP, EIF3F, OR10A3, SLC17A6, OVCH2, POLR1D, CTSD, IFITM10, FAM99B, KRTAP5-6, MTIF3, MTMR6, RASL11A, OR7E12P, ZNF195, AMER2, MRGPRG, MRGPRE, MRGPRG-AS1, SNORD102, SNORA27,
RPL21, TPTE2P6, PABPC3, CPAP, RNF17, GPR12, NUP58, OCLN, KCNQ1DN, TRPM5, CD81, TSSC4, TSPAN32, ASCL2, C11orf21, ARHGAP12, CADM2-AS2, GTF3A, OR52E6, OR56A3, OR56A5, OR52N2, OR52E4, TRIM5, TRIM34,
MUC15, TRIM6, TRIM6-TRIM34, RNU6-78P, RNF6, E2F8, STK33, DENND5A, SPON1, CARS1, AWAT2, AMPD3, GABRQ, N4BP2L1, AMBRA1, ZAR1L, PHLDA2, SNORA54, CDKN1C, SLC67A1-AS, SLC67A1, STARD13-AS, L1CAM, MIR718, IRAK1,
MIR3202-2, MIR3202-1, SERGEF, LARGE-AS1, MICOS10P1, N4BP2L2-IT2, SOX6, IRAG1-AS1, NAP1L4, KRTAP5-3, OR6A2, OR2AG1, OR10A5, LAGE3, PLXNA3, GDI1, FAM50A, SLC10A3, ATP6AP1, HSPH1, MAB21L1, CCNA1, SERTM1, RFXAP, EXOSC8,
ALG5, RAB39B, RFC3, MTCP1, CMC4, FUNDC2, BRCC3, GSX1, RHOG, PGAP2, NUP98, SLC46A3, MIR4687, POMP, FAM99A, OR52I2, OR52I1, OR51E2, TRIM68, OR51F1, OR51D1, OR51E1, LOC100506082, OR52K1, TRIM21,
TSSC2, CHRNA10, USP12, RRM1, ART1, OR52B4, C1QTNF9, PCOTH, C1QTNF9B, SMPD1, APBB1, CAVIN3, CNGA4, MRPL17, GVINP1, CCKBR, CETN2, OR2AG2, ZNF275, MAGEA1, MIR4686, TH, INS, URAD, CDX2,
PDX1, LGR4, SPATA13-AS1, OR56A4, OR56A1, OR56B1, OR52D1, OR52N4, UBQLN3, UBQLNL, OR52H1, PLEKHA7, OR51B6, OR51B2, OR51M1, OR52B6, OR51B4, OR51I1, DKK3, NAV2-AS4, CDK8, DNASE1L1, TAFAZZIN, SNORA70, RPL10,
OTUD6A, MEDAG, OR4S2, LINC00423, METTL15, OR4C6, TMEM187, BGN, KCNQ1OT1, USP47, AGBL2, OR4P4, FNBP4, N4BP2L2, TUB, TOLLIP-DT, MUC2, TOLLIP, MUC6, HRAS, RASSF7, LRRC56, LMNTD2, CEND1, PIDD1,
SLC25A22, RPLP2, POLR2L, SNORA52, TSPAN4, EPS8L2, LOC171391, CHID1, GATD1, OR51G2, OR51G1, OR51T1, CTAG2, FAR1, MTUS2-AS1, CCDC169, USPL1, MIR2276, CLIC2, SMIM9, HMGB1, PAN3-AS1, TNNT3, MIR4298, SYT8,
TNNI2, LSP1, OR51F2, OR52R1, OR51S1, OR52K2, OR52M1, ART5, LINC00327, RRP8, ILK, TAF10, TRIM3, TIMM10B, ARFIP2, C11orf42, FHIP1B, OR52B2, OR52W1, DCHS1, TPP1, MAGEA3, IGF2, INS-IGF2, MIR483,
IGF2-AS, JAKMIP3, OR51I2, MIPEP, CBR3-AS1, OR56B4, MMP26, OR51L1, OR52E2, OR52J3, OR52A1, OR52A5, OR51Q1, HBBP1, HBD, HBE1, HBB, PTPN5, C11orf40, WASF3, TEX26-AS1, AGMO, KL, AVPR2, NAA10,
RENBP, ARHGAP4, PDZD4, HCFC1, SSR4, LINC00398, MTCH2, PTPMT1, KBTBD4, FAM180B, NDUFS3, C1QTNF4, LMO1, MUC5B, RNH1, MIR210, MIR210HG, RXFP2, LOC143666, CD151, CRACR2B, PNPLA2, SCT, IRF7, SIGIRR,
AP2A2, PKP3, CDHR5, DRD4, TMEM80, NUP160, PTDSS2, SNORA56, SNORA36A, MIR664B, IKBKG, G6PD, FAM3A, POSTN, SOHLH2, SPART-AS1, INSC, ATP12A, CSNK1A1L, SPART, LINC00547, SUPT20H, COL24A1, UFM1, LINC00366,
NHLRC3, MIR4305, HPX, LINC00332, LINC00548, MAGEA12, ZFP92, ING1, NAXD, PROSER1, STOML3, HBG1, OR51V1, NLRP6, PGGHG, IFITM5, SACS, MAGEA10, TCERG1L, OPN1LW, MIR548AE2, ABCD1, BCAP31, PNCK, SLC6A8,
IDH3G, PLXNB3, SRPK3, DUSP9, KBTBD7, PRECSIT, ANKRD10, KBTBD6, MIR320D1, LINC00297, BRSK2, PHRF1, DEAF1, CELF1, NR1H3, ACP2, SYT9, RNU6-76P, DKC1, TEX29, RAPSN, PSMC3, MYBPC3, MADD, LINC00544,
LINC00426, UBL3, CCDC169-SOHLH2, MRPL23, PPFIBP2, OLFML1, TRIM22, SNHG5, SNORD50A, SNORD50B, SYNCRIP, TREX2, LOC440300, GOLGA2P7, MIR621, MRPS31, CARS2, COL4A2-AS1, ITGA9, ZNF215, ATP5F1EP2, OR52L1, PAN3, IFITM2, IFITM3,
IFITM1, MAGEA5P, LOC100533997, EMD, OR7E37P, NAA16, PDS5B, MTRF1, CCNQ, SUGT1P3, WBP4, ANO9, GAB3, SLC39A13, SMAD9, ANO3, SLC6A5, F8, DNHD1, CSAG1, COG6, MPP1, DENND2B, TMEM41B, MIR5006,
TKTL1, TEX28, OPN1MW, OPN1MW2, B4GALNT4, ABCC8, VWA8-AS1, SGCG, AKAP11, ELF1, KCNJ11, IRAG1, SOX1, TALDO1, KATNAL1, BRCA2, SLC25A15, HBG2, MICAL2, FOXO1, TUBGCP3, PSMD13, BIVM-ERCC5, ERCC5, MIR548AS,
TEX30, LINC00571, OR52E8, TNFSF11, ARHGAP11B, MICU2, LINC00457, VBP1, ZDHHC20, SKA3, MRPL57, SAP18, FLT3, FATE1, MIR2681, RGCC, SPACA7, METTL21EP, RAP2A, TEAD1, BIVM, POGLUT2, METTL21C, MCF2L-AS1, ATP2B3,
IL17D, EEF1AKMT1, OXGR1, LINC00359, H19, MIR675, MRPL23-AS1, LOC100288637, ATP11AUN, IPO5, TRPC2, DNAJC3, LINC00460, SIRT3, RIC8A, CIMAP1A, BET1L, MAGEA8, F10, F7, TFDP1, VMA21, GPR50, MIR4330, CNGA2,
MIR4705, SLC10A2, VWA8, TPP2, FLT1, DCLK1, MIR452, MAGEA4, IDS, XPO4, UBL4A, MBNL2, ARHGEF7, B3GLCT, SMIM2-IT1, PCCA-AS1, BASP1P1, SASH1, TRPC4, LIG4, STIM1, MAGEA6, IRS2, KCTD4, NUFIP1,
MYO16-AS1, MIR2114, EOLA2-DT, ARGLU1-DT, MTMR1, MTM1, HMGB3, TPTE2P5, PROZ, LAMP1, LINC00552, CUL4A, SWINGN, ADPRHL1, RNU6-67P, CACNB2, GAS6-DT, CDC16, UPF3A, LINC00330, TSC22D1-AS1, PCDHA11, FGF14-AS2, GTF2F2, MIR4306,
PARP4, MYCBP2-AS1, EOLA1, EOLA1-DT, EFNB2, ARGLU1, FAM216B, MIR4499, TMTC4, SUGT1, HNRNPA1L2, NRAD1, SNORA31, TPT1, SLC25A30, COG3, PCID2, ABHD13, LINC00424, HPSE2, DZIP1, TPT1-AS1, GPALPP1, HAUS7, EOLA2,
LINC00443, GRTP1, GRK1, ATP4B, GAS6-AS1, ACOD1, RAB20, SERP2, TSC22D1, UTP14C, ALG11, MRPS31P5, NEK3, DCUN1D2, NEK5, CCDC70, SPATA13, GAS6, DHRS12, MIR4703, TNFSF13B, FGF14-IT1, FBXL3, DLEU7-AS1, BTF3P11,
RNASEH2B-AS1, FKSG29, MIR623, UGGT2, GABRE, RNF113B, TEX26, ZIC5, ZIC2, THSD1, LACC1, MIR759, CNMD, PCDH8, OR5E1P, LOC283299, MIR3665, DNAJC15, LNX2, VPS36, CKAP2, PNMA5, STON1-GTF2A1L, GTF2A1L, CD99L2,
TMEM255B, LHFPL6, CLN5, CHAMP1, PASD1, PRRG3, WDFY2, OSBPL5, FRY, RNASEH2B, KCTD12, UBAC2-AS1, SIAH3, CCDC122, TMEM185A, MAGEA11, FMR1, FMR1-AS1, MIR3170, CBY2, TM9SF2, LINC00343, SLAIN1, CTAGE10P, MIR3613,
SLC15A1, KCNRG, TRIM13, NSDHL, MIR16-1, OLFM4, SPRYD7, SUCLA2, FGF9, MLNR, NUDT15, MED4-AS1, MED4, SBF2, FAM124A, SERPINE3, MIR5693, ATP7B, DCT, LMO7DN, GPR183, GPR18, LINC00563, SCEL, ZC3H13,
CPB2, CPB2-AS1, RUBCNL, FMR1NB, PCDHA10, UCHL3, IFT88, COMMD6, RASA3, NBEA, ERICH6B, LATS2, EBPL, ARL11, DLEU7, MIR15A, PHF11, NME7, SPANXB1, CDADC1, RYR3, SETDB2, INTS6, TGDS, ITM2B,
UBAC2, SLC9D1, DIS3, RNU6-53P, SLITRK4, PCDHA9, GGACT, PCDHA8, PCDHA2, PCDHA3, PCDHA1, PCDHA6, PCDHA7, PCDHA4, PCDHA5, MYCBP2, KPNA3, ST13P4, HS6ST3, DLEU2, PNMA3, DLEU1, MIR18A, MIR92A1, MIR17,
MIR20A, MIR19A, MIR17HG, MIR19B1, BORA, SLC7A1, LDOC1, SPANXC, FREM2, SOX21, GPR180, TMEM272, GPC6-AS2, DPH6-DT, STK24, GALNT18, MZT1, LCP1, LOC642423, CTAGE11P, LINC00347, LINC00381, RNU6-64P, PIP5K1B, MAGEC3,
ITGBL1, DOCK9, KLF5, PIBF1, MIR1297, LINC00379, LINC00410, NDFIP2-AS1, SNORD61, FHL1, MAP7D3, ADGRG4, ARHGEF6, BRS3, CD40LG, MIR934, HTATSF1, CDR1, LINC00632, SOX3, RIPPLY1, SMIM10L2A, ZNF449, INTS6L, GPC5-AS1,
SPRY2, RNU6-66P, PCCA, POU4F1, RBM26, RBM26-AS1, MIR548I4, UBE2NL, MAGEC2, SPANXN4, SLITRK6, LINC00433, SLITRK5, MIR4500, TBC1D4, NDFIP2, ESD, MORC4, CYSLTR2, RBM41, DNAAF6, RBMX, GPR101, MMGT1, SLC9A6,
LINC00892, PRPS1, COL4A5, PSMD10, FNDC3A, RADX, TBC1D8B, TENM2, SLITRK1, SLITRK2, MIR506, MIR514B, MIR507, MIR508, MIR890, MIR891A, MIR891B, MIR888, MIR510, MIR509-2, MIR509-1, MIR509-3, LINC00331, OBI1, SPI1,
MSI2, MAGEC1, LINC00351, RCBTB1, ATP11A, MIR5007, IL13RA2, LUZP4, SNORA35, MIR1912, MIR1911, MIR1298, MIR448, MIR764, MIR1264, MIR622, TCEAL3, TCEAL1, TCEAL4, CT45A6, TRPC5OS, PWWP3B, SRD5A1P1, CLDN2, TSC22D3,
VSIG1, IRS4, TEX13B, RNF128, ETDB, ZNF75D, PCDH17, MIR4500HG, LINC00353, MIR892A, MIR892B, RB1-DT, SPANXN3, LINC00462, FGF13, SPANXD, ZIC3, LCE1E, LINC00446, DGKH, OR5P2, BEX4, TCEAL8, BEX2, BEX3,
TMEM31, TCEAL9, RAB40A, TCEAL7, TCEAL5, NXF4, GPRASP2, TSIX, SAGE1, VGLL1, ALG13, CXorf66, MIR505, HTR2A, XIST, MIR320D2, COL4A6, ADGRD1, BEX5, TCEAL6, PLAC1, MIR450A1, MIR450A2, MIR424, MIR503,
MIR450B, LINC00629, MIR542, MIR503HG, CT55, SMIM10L2B, ZDHHC9, TMLHE, MIR514A3, MIR514A2, LCE1D, UPRT, RLIM, RNU6-69P, MIR504, FGF13-AS1, DIAPH3-AS2, APBA1, KCNQ1, TPTE2P1, RAB33A, UTP14A, FAM226A, FAM226B, NAP1L2,
NAP1L6P, PABPC1L2B, PABPC1L2A, LSAMP, TMSB15B, BEX1, MORF4L2-AS1, MORF4L2, LINC00630, ARMCX5, TMSB15A, GPRASP1, ARMCX5-GPRASP2, GPRASP3, RAB40AL, ESX1, NUP62CL, CHIC1, MAP2K4P1, FTX, MIR374A, MIR374B, MIR421, MIR374C, ZCCHC13,
MIR545, SERTM2, ATG4A, GUCY2F, KCNE5, NXT2, LRCH1, FLNA, CAB39L, GABRA3, ARMCX1, ZMAT1, PHF6, CCDC160, MIR18B, MIR92A2, MIR106A, MIR363, MIR20B, MIR19B2, SMIM10, RTL8B, RTL8A, RTL8C, MIR3169,
LINC00559, XPNPEP2, SASH3, PCDH20, SPANXN1, FOXN3, SPANXN2, PCDH9-AS3, LINC00558, ATXN8OS, SRPX2, AGTR2, PLS3, CT83, RBMXL3, ZNF280C, AIFM1, GPR119, SLC25A14, RBMX2, BCORL1, TSPAN6, CDX4, JPX, TRPC5,
SLC16A2, DCX, MIR4329, CRIPTO3, CAPN6, RTL9, TAF7L, RPL36A-HNRNPH2, ARMCX4, ARMCX2, HNRNPH2, TIMM8A, BTK, RPL36A, GLA, TCEAL2, HPRT1, SLC6A14, PABIR2, PABIR3, MOSPD1, MTUS2, GUCY1B2, APLN, NEXMIF,
MIR384, DIAPH3-AS1
